# bordetella

Organism: Homo sapiens
Source: Harmonizome dataset GeneRIF Biological Term Annotations
Set type: biological term
Association: gene-biological term associations from literature-supported statements describing functions of genes
Measurement: association by literature curation

Genes (12):
IL6 ITGAM PTGS2 CALM1 ITGB2 UMOD SERPING1 PIK3CG ITGAL IL23A IL10 TLR4
